Organism: Homo sapiens
Source: Harmonizome dataset GeneRIF Biological Term Annotations
Set type: biological term
Association: gene-biological term associations from literature-supported statements describing functions of genes
Measurement: association by literature curation

Genes (853):
ZFP36, VEGFA, CCR2, HDGF, CREB3L1, RPS6KA6, PLK1, RHOA, EPB41, STAT6, STK17B, MIR29B1, MTTP, PKLR, CNN1, MIR146A, FOS, DAOA, CSTA, BCL2, RGS2, UCP3, PREX1, DIO2, SHH,
RPS6KA1, TBX2, TARDBP, CCL5, CRTC2, FLT4, HERPUD1, FOXM1, SOX14, GGCX, RREB1, CANX, PBX2, ADIPOQ, UGT1A8, IRF6, KEAP1, HNRNPA2B1, DICER1, IL5, PRKCH, IGF1, PCSK9, SLC4A4, PRKACA,
PROS1, STAG1, HBEGF, VTA1, DDAH2, PARN, IVL, MIR9-2, BRCA2, RB1, TNF, HNF4A, GJA1, STAT5B, MTA3, TXN, NOTCH2, PRKCD, CYP1A1, MVP, APOC3, CLIC4, PPIB, THRA, HDC,
RELA, BAX, SLC22A5, DCDC2, MAFG, MET, TLR3, FUSE, CDCA3, ATXN10, SNCB, ANXA2, HOTAIR, MBTPS2, RHOC, ADCYAP1R1, MUC1, RARA, CBR3, TRPC6, FGF2, MED25, PON1, SSB, PLAA,
RUNX1, CCS, CKAP4, MAF, PURA, CYP21A2, GRPR, PRKCA, SIK1, NFKBIA, GOLM1, MAPT, TP73, ACE, SRSF1, SEMA3C, YBX1, PRLHR, MGMT, HGF, IDE, TMEM216, TTN, STAG3, PLAU,
OPRM1, USP22, CTLA4, SERPINB5, MAZ, HMOX1, PTPN13, IGHG1, NPC1, SAT1, STAT3, HNRNPC, DMRT1, INSIG1, VIP, WNT10B, AURKB, EIF4E, IDH1, TNFRSF12A, MYC, KLF13, ERLIN2, RARB, HLA-DRB1,
ESRRG, MAP2K1, SLC11A1, MMP3, NNAT, JAK2, RHEBP1, FADS2, DST, PPP1R26P1, NKX2-1, TERT, TFAP2C, AR, C1QA, AQP4, IGFBP3, NSD2, FHIT, TICAM1, ZBTB7B, ABCB1, MYB, UGT1A10, ANKRD30A,
ENO1, HMGA1, SLC51B, HJV, CPT2, GNRH1, TLR4, ANGPT2, NOS3, ABO, SNIP1, PPARD, BIK, RAB4A, PREP, PTGES, ITGA1, NXNL1, TXNIP, CDX2, TBX3, NOS2, ISG15, HSF1, STARD4,
REST, TXNRD1, SMARCA1, CEBPB, RPSA, HNF1A, PHOX2B, APC, CASP2, PPM1D, CLU, RHCE, ERBB3, PPARG, RRAD, PSCA, GP1BB, SLC25A20, EPCAM, SOAT1, MUC8, ALDH2, HTR1A, RAPGEF3, LTB,
DNMT1, XRCC5, KL, NR4A1, CYBB, ITPA, MIR802, GJB2, HNRNPA1, APOA5, PSEN2, MIR17, TRA, RBFOX1, GCG, TRPV1, CXADR, PPARGC1A, PHB1, CSF1R, SERPINE1, S100A6, SELENOH, SLC9A1, ITGA4,
MBL2, DNASE1L2, CDKN1B, CRIPTO, TNFRSF10C, BTK, SEM1, OXT, PML, SNCA, S100A2, TLR9, HDAC1, ARHGEF6, CES2, ZFHX3, TSPYL2, CD244, APEX1, RBPJ, MIR125A, MTF1, FTL, CPB2, HNRNPK,
IFNG, ATP7A, TGFB3, POR, SKOR1, ACTA2, SMG1, TTR, PTBP1, NQO1, MAP2K2, RBM25, TFF2, ANPEP, MUC4, POU2F1, CYP3A4, CD55, TSHB, SPHK1, ABCA1, CEACAM3, SMAD3, FOXC1, FOXO4,
NR2F2, G6PC1, SIRT1, XAF1, RCOR1, ZNF268, DR1, CASP8, MX1, IL10, PPP2CA, GJB6, AMELX, CTBP1, ARR3, CCL2, HSP90AA1, LIM2, STAT1, WEE1, CACNA1B, TIA1, NGB, CR2, GH1,
EMX2, TAX1BP3, CREB1, DNM1, KMT2A, PLAGL1, CCN2, NFATC1, BTG2, NR2C2, ZCCHC12, INSR, CLIC1, NXF1, MAPK3, MDM4, COX7A1, AGTR1, TOP3B, SLC6A2, CRH, HDAC6, SP1, CTNNBIP1, SREBF1,
TNFRSF11A, STC1, FASLG, NEDD9, NR1H4, SRSF4, PCNA, PTPRC, INS, VPS4A, DCN, FOXA2, MAPK1, SAA1, CTDP1, DNMT3L, KIR2DL4, THRB, CC2D1B, CXCR2, CD8A, IL2RG, AHR, EGFR, MARVELD2,
KLF8, MZF1, RBFOX2, CD63, AGO2, OCLN, LHCGR, ARRB2, DLX5, CHEK1, NUMA1, XBP1, EGR1, CYP51A1, FGFR2, SPI1, ATP1A3, PIP4K2A, HNRNPDL, SLC9A2, TGFB1I1, FUBP1, PKP3, SRC, CXCR1,
BIRC3, MIR212, CFTR, ESR2, SELENOF, GATA3, FASN, SOX9, NFATC3, GBP1, KCNH2, KAT2B, LCN2, HIF1A, COLQ, ALPI, ERVW-1, NOL3, CD14, MMP13, RXRA, LRRC3, BACH1, MOV10, NFE2L2,
GPX1, GNAS, NEUROD1, TCF15, RTL1, GAS2L1, SEMA4B, MT2A, SYP, STK10, PMS2, SRSF11, BACE2, UPF1, CXCL10, SOD2, ESRRA, NR3C1, PRDX6, SLC19A1, MDM2, CCR3, RHEB, FLT1, CTCF,
NF1, UGT1A9, TNC, WNK1, XPO1, POMT1, DHFR, A2M, KLF2, APP, SOCS3, CYP26A1, COL1A1, LRP6, GAPDH, FOXO1, VDR, CSF2, KIF11, PKD1, MIR20A, ENG, SDHD, SMPD2, KLF5,
LEP, CDKN1A, F9, UPF2, FREM1, KCNIP3, NR1I3, ADRB2, CD34, SMC1A, CHN2, IRF8, SDC1, NKRF, CSF2RA, RBMY1A1, HAMP, DDIT3, CSTF2T, EGR2, BDNF, CD44, CD8B, RRN3, ITGB2,
KLK3, ALOX5, TMEM138, REN, NANOG, ATR, RGS3, CACNA1D, BCL2L1, MBNL1, TBP, APOA1, RANBP2, ZNF143, ABCC2, SALL1, PGR, CDH5, BRF1, RWDD2B, IL23A, ZBTB35, ESR1, TRIM63, LPIN1,
CTSB, RUNX3, HBB, PAM, ALAS1, JUN, DAOA-AS1, INSM1, IL18BP, FOXO3, CCND1, NLRP3, SULT1A3, NXNL2, AGT, SFTPA2, MIR497, ADAR, SYNE1, ASNS, LCAT, MLXIPL, CDKN2B, TAC1, EPHA2,
TLR2, IL17A, ALAS2, FIP1L1, IL17F, CORIN, TNFSF11, CYP2J2, RAP1B, TBX5, CCND3, BCL6, ALDH3A1, IFNB1, RBM5, RAE1, PTPN1, MMP1, NR1H2, HTT, PLIN2, EGF, GCLM, DHX58, TNFRSF11B,
SPTA1, FSHB, TPT1, NCAM1, NPY, MAP3K1, FBXW7, PRNP, EIF2AK2, ATF3, PLAAT4, ATP1B1, CDKN1C, CYP2D6, RAF1, CENPM, GATA2, PPID, PNMT, BOK, MMP9, HBA2, DHCR24, CCNB1, RUNX2,
RAD9A, KNG1, KIR3DL3, IRF2, SMN1, RPS6KA5, CDKN2A, CDC6, BIRC5, TFAP2A, HBG2, ADNP, ARID4A, MYOD1, HERC2, SYNCRIP, SRF, DDX1, SELENON, HNRNPD, TMF1, SRSF7, BIRC2, HSF4, HBG1,
SAA2, MIR3134, TYRP1, SERPINB7, GTF2I, GNMT, EP300, KRAS, PDGFB, NOTCH1, NFYA, TPR, FOXL2, GSK3B, NR0B2, SLC38A2, SYK, SLC1A1, IGFBP6, POU5F1, SLPI, DUSP1, HSPA1B, DBI, MSH3,
HGS, UGT1A1, HAX1, GPX4, ADORA2A, TH, NCOR2, PARP1, E2F1, CYP19A1, TP53, PDGFRB, SMAD7, PPM1L, AXL, SULT1E1, CYP11A1, NLRC5, IRF4, YY1, PPP2R2B, ATF2, CRHR2, CREBBP, F3,
VAV1, TCF7L2, BACE1, PROP1, PAX9, CYFIP2, MTOR, MIR132, U2AF2, IFNGR1, PYCARD, USF1, ETS1, FRAT1, SLC6A1, CEBPA, HSPB1, CYP2B6, STAM, BRCA1, APOA4, CAV1, MID1, STK11, PTGER4,
ELAVL1, CPT1A, ELK1, CCNA1, MUC2, CITED4, COL2A1, FXN, BNIP3, PTGER2, SIRT4, EGLN1, CD69, GBA1, STAR, FOLR1, IGFBP1, CES1, EWSR1, DNM1L, ANAPC5, AKR1C2, SRSF2, GABPA, MPO,
CNTF, USF2, GFER, PPARA, CREM, NR1I2, MMP20, ARMS2, POLD1, RAD51, PTGS2, P4HA1, RNF139, VRK1, TNXB, CEACAM6, LEF1, IRF3, VWF, ERLIN1, SETMAR, NR1H3, TMSB4X, CRYAB, BGLAP,
MUC17, BMP2, CEBPD, CYP7B1, TENM1, NFKB1, DOK2, SGCA, FTMT, MFGE8, ETV6, IL2, IL6, TGFB1, AFP, SLC10A2, F2, FABP2, DLX6, TLX1, ACO1, PUF60, MAPK14, CHGB, SMN2,
NFATC2, TOP2B, PTEN, CDX1, CTSL, MMP26, TP63, SRA1, CALB2, BCL2L13, CD38, ATF1, SERPINF1, HMGCR, HIC1, ERO1A, STX16, SLC19A3, RECQL, SLC12A4, SMARCA4, LPL, HUWE1, MMP2, CUL3,
RASD1, PTAFR, KLF9, SP3, EPAS1, COX4I2, RRM1, IL13, CDK9, PSMC3, RGS16, LHX3, ITGB7, TNP1, ABCG2, PIR, NR2F1, IREB2, CCL17, IRF1, PAX8, PAXBP1, COL10A1, SLC6A4, CIITA,
MTR, CYP7A1, CYP1A2, ERBB2, PDGFA, IL26, GCLC, ZRSR2, AMH, MRM3, MUC5AC, TRPV4, CYP2A6, TRPV6, TAF9, HES1, TNFSF13B, SREBF2, HNRNPL, SFTPA1, NKX2-5, PLAT, DDB2, IDH2, HPSE,
ST3GAL5, MECOM, PTHLH

Set: element
